Pathway: Mevalonate Pathway
Species: Mus musculus
Database: SMPDB, Enrichment Map gene sets
Identifier: SMP0121055
Note: members projected from human orthologs

Genes (10):
Pmvk, Fdps, Lss, Acat1, Fdft1, Mvk, Idi1, Hmgcr, Mvd, Sqle
